# Abnormal drinking behavior

Organism: Homo sapiens
Source: Human Phenotype Ontology gene annotations

Abnormal consumption of fluids with excessive or insufficient consumption of fluid or any other abnormal pattern of fluid consumption.

Genes with this phenotype in their diseases (1):
- NKX2-1 (NK2 homeobox 1): Brain-lung-thyroid syndrome (ORPHA:209905, very rare)

Further genes annotated to more specific terms (52):
- ARNT2 (aryl hydrocarbon receptor nuclear translocator 2)
- PKHD1 (PKHD1 ciliary IPT domain containing fibrocystin/polyductin)
- HNF1B (HNF1 homeobox B)
- CTNS (cystinosin, lysosomal cystine transporter)
- HPSE2 (heparanase 2 (inactive))
- DCDC2 (doublecortin domain containing 2)
- KCNJ10 (potassium inwardly rectifying channel subfamily J member 10)
- NPHP3 (nephrocystin 3)
- AQP2 (aquaporin 2)
- WFS1 (wolframin ER transmembrane glycoprotein)
- HSD11B2 (hydroxysteroid 11-beta dehydrogenase 2)
- NLRP3 (NLR family pyrin domain containing 3)
- CILK1 (ciliogenesis associated kinase 1)
- CYP11B1 (cytochrome P450 family 11 subfamily B member 1)
- HNF1A (HNF1 homeobox A)
- SOX2 (SRY-box transcription factor 2)
- NPHP1 (nephrocystin 1)
- NPHP4 (nephrocystin 4)
- OTX2 (orthodenticle homeobox 2)
- KCNJ5 (potassium inwardly rectifying channel subfamily J member 5)
- CISD2 (CDGSH iron sulfur domain 2)
- BBS2 (Bardet-Biedl syndrome 2)
- INSR (insulin receptor)
- SLC41A1 (solute carrier family 41 member 1)
- PROKR2 (prokineticin receptor 2)
- KCNJ1 (potassium inwardly rectifying channel subfamily J member 1)
- HESX1 (HESX homeobox 1)
- DZIP1L (DAZ interacting zinc finger protein 1 like)
- CLCNKB (chloride voltage-gated channel Kb)
- IL6 (interleukin 6)
- AVP (arginine vasopressin)
- PAX4 (paired box 4)
- SOX3 (SRY-box transcription factor 3)
- CYP11B2 (cytochrome P450 family 11 subfamily B member 2)
- CLDN16 (claudin 16)
- CDC73 (cell division cycle 73)
- SLC12A3 (solute carrier family 12 member 3)
- BBS9 (Bardet-Biedl syndrome 9)
- TMEM67 (transmembrane protein 67)
- FGFR1 (fibroblast growth factor receptor 1)
- CASR (calcium sensing receptor)
- LRIG2 (leucine rich repeats and immunoglobulin like domains 2)
- NEK8 (NIMA related kinase 8)
- TRANK1 (tetratricopeptide repeat and ankyrin repeat containing 1)
- LZTFL1 (leucine zipper transcription factor like 1)
- SLC5A2 (solute carrier family 5 member 2)
- CD4 (CD4 molecule)
- AVPR2 (arginine vasopressin receptor 2)
- CLDN10 (claudin 10)
- BSND (barttin CLCNK type accessory subunit beta)
- IRF4 (interferon regulatory factor 4)
- CACNA1D (calcium voltage-gated channel subunit alpha1 D)

Identifier: HP:0030082
Synonyms: Abnormal drinking behaviour
Parent terms: is a Abnormal consumption behavior
Child terms with annotated genes: Polydipsia (52)
